PMC4060771-170289.f1.pdf-527-FOXA3 FOXA3
Homo sapiens, Enrichr library Rummagene transcription factors

Study: PMC4060771
Set type: gene sets mined from supplementary tables of open-access papers
Resource: https://rummagene.com/

Genes (47):
ADSL, ARHGEF25, ARL4A, BORCS7, CDADC1, CES3, CFAP65, CLCN5, COL5A3, CYB5B, DAB2, ECHDC2, FBXO27, GBGT1, GPNMB, HAPLN2, IFI27, IFI27L1, IFI27L2, IRX3, LCE1B, LCE1C, LCE1E, MROH7, MSANTD3-TMEFF1,
MSRB1, NAXD, NELL2, NUDT12, PIR, PNPLA3, RASA4, RASA4B, RTN1, SEC14L4, SEC31A, SLX4IP, SMN1, SMN2, SOX18, SSBP3, TERF2, TMEFF1, TSPYL2, TXNL4B, ZBTB46, ZEB1
